Organism: Gallus gallus
Source: Gene Ontology annotations
Aspect: biological process
Evidence codes: IEA electronic annotation

Genes annotated directly: involved in, IEA (4):
- GTF2B (general transcription factor IIB)
- NFKBIZ (NFKB inhibitor zeta)
- BRF2 (BRF2 RNA polymerase III transcription initiation factor subunit)
- BRF1 (BRF1, RNA polymerase III transcription initiation factor 90 kDa subunit)

Further genes annotated to more specific terms (21):
- GTF2E1 (general transcription factor IIE subunit 1)
- ESR1 (estrogen receptor 1)
- TAF1B (TATA-box binding protein associated factor, RNA polymerase I subunit B)
- TAF11 (TATA-box binding protein associated factor 11)
- SMARCB1 (SWI/SNF related, matrix associated, actin dependent regulator of chromatin, subfamily b, member 1)
- TAF8 (TATA-box binding protein associated factor 8)
- TBP (TATA-box binding protein)
- TAF9 (TATA-box binding protein associated factor 9)
- RRN3 (RRN3 homolog, RNA polymerase I transcription factor)
- TAF3 (TATA-box binding protein associated factor 3)
- TAF4 (TATA-box binding protein associated factor 4)
- SMARCA4 (SWI/SNF related, matrix associated, actin dependent regulator of chromatin, subfamily a, member 4)
- TAF10 (TATA-box binding protein associated factor 10)
- UBTF (upstream binding transcription factor, RNA polymerase I)
- DR1 (down-regulator of transcription 1)
- POLR1E (RNA polymerase I subunit E)
- TAF1 (TATA-box binding protein associated factor 1)
- TAF2 (TATA-box binding protein associated factor 2)
- BDP1 (B double prime 1, subunit of RNA polymerase III transcription initiation factor IIIB)
- TAF1C (TATA-box binding protein associated factor, RNA polymerase I subunit C)
- TAF7 (TATA-box binding protein associated factor 7)

GO term: transcription preinitiation complex assembly
The formation of a large multiprotein-DNA complex that self-assembles on gene promoter through the sequential recruitment of the general initiation factors that compose the preinitiation complex (PIC). The PIC engages the RNA polymerase on its DNA template strand and sparks polymerization of the first few RNA nucleotides.
Identifier: GO:0070897
Synonyms: DNA-dependent transcriptional preinitiation complex assembly; DNA-templated transcriptional preinitiation complex assembly
Parent terms: is a protein-DNA complex assembly; part of DNA-templated transcription initiation
Child terms with annotated genes: RNA polymerase I preinitiation complex assembly (8); RNA polymerase II preinitiation complex assembly (13); RNA polymerase III preinitiation complex assembly (1)
